# NT5DC3

Organism: Homo sapiens
Source: miEAA, NPInter mature

microRNAs (4):
- hsa-miR-378a-5p
- hsa-miR-548l
- hsa-miR-495-3p
- hsa-miR-150-3p
